Organism: Mus musculus
Source: miEAA, GO Annotations indirect mature

microRNAs (9):
mmu-miR-188-5p, mmu-miR-1894-5p, mmu-miR-204-5p, mmu-miR-211-5p, mmu-miR-297a-5p, mmu-miR-297b-5p, mmu-miR-297c-5p, mmu-miR-3103-3p, mmu-miR-692

microRNA set: interleukin-2 receptor binding (GO:0005134)
